Organism: Mus musculus
Source: miEAA, GO Annotations indirect mature

microRNAs (5):
mmu-miR-125b-5p, mmu-miR-19a-3p, mmu-miR-296-3p, mmu-miR-298-5p, mmu-miR-351-5p

microRNA set: negative regulation of bile acid secretion (GO:0120190)
